sdc-3 (Zinc finger protein sdc-3)
Caenorhabditis elegans, GTRD 18.06

Method: at least one ChIP-seq meta-cluster of the factor in the promoter, -1000 to +100 bp from the transcription start site

Bound genes (1840):
21ur-10291, 21ur-10474, 21ur-12708, 21ur-12712, 21ur-12807, 21ur-12945, 21ur-12946, 21ur-13424, 21ur-13507, 21ur-13616, 21ur-13751, 21ur-13952, 21ur-13979, 21ur-14023, 21ur-14097, 21ur-14295, 21ur-14662, 21ur-14806, 21ur-14983, 21ur-15001, 21ur-15024, 21ur-15225, 21ur-15317, 21ur-15445, 21ur-328,
21ur-366, 21ur-3824, 21ur-3995, 21ur-4387, 21ur-4706, 21ur-5629, 21ur-6137, 21ur-78, 21ur-8623, 21ur-9409, 21ur-9619, 2L52.2, aak-2, aakg-2, aakg-3, aakg-4, aat-3, abcf-2, abl-1, acdh-7, acl-1, acl-5, aco-1, acr-12, acs-19,
act-4, adm-2, AH9.7, ain-1, ajm-1, akt-2, alg-1, alg-2, alg-5, algn-13, ant-1.1, apa-2, apb-1, apm-3, aps-2, arf-6, arp-1, asb-2, asg-2, asna-2, atad-3, atf-4, atf-6, atg-16.1, atg-18,
attf-2, attf-5, atx-2, B0272.3, B0294.3, B0310.1, B0334.12, B0344.3, B0344.5, B0344.t2, B0344.t3, B0348.10, B0365.10, B0393.10, B0393.12, B0395.10, B0395.3, B0395.t1, B0454.13, B0454.15, B0495.9, B0511.17, B0523.6, bag-1, bar-1,
bca-1, bcat-1, ben-1, bet-2, blos-8, bltp-3B, bra-1, brc-1, btf-1, C01C4.5, C02B4.13, C02B4.3, C02B4.8, C02B4.9, C02B4.t1, C02B4.t2, C02B8.6, C02D4.10, C02D4.8, C02D4.t1, C02F12.t1, C03A3.1, C03A3.2, C03A3.7, C03A3.8,
C03A3.t1, C03B1.16, C03F11.t1, C03H12.1, C04A11.1, C04A11.2, C04A11.7, C04A11.t1, C04A2.11, C04A2.t1, C04C11.8, C04E7.7, C04E7.t1, C04G6.12, C05C9.7, C05C9.t1, C05C9.t2, C05D2.16, C05D9.7, C05E11.9, C05E7.t3, C05G5.7, C05G5.8, C06A1.9, C06A6.14,
C06A6.2, C06G1.15, C06G1.t1, C06G1.t4, C07A12.19, C07D8.6, C07H6.15, C07H6.17, C09B7.2, C09B7.8, C09E7.7, C09G1.2, C09G1.6, C11E4.8, C11E4.t1, C11G10.3, C11G10.t1, C11G6.6, C14A11.2, C14A11.9, C14B9.13, C14B9.14, C14B9.t1, C14B9.t2, C14C10.8,
C14F11.14, C14F11.15, C14F11.16, C14F11.17, C14F11.26, C14F11.29, C14F11.30, C14F11.31, C14F11.32, C14F11.t1, C14F5.10, C14F5.11, C15C7.12, C15H9.4, C15H9.9, C16A11.2, C16B8.3, C16B8.t1, C16B8.t2, C16B8.t3, C16C10.4, C16H3.3, C16H3.6, C16H3.7, C16H3.t1,
C17C3.22, C17C3.23, C17G1.9, C17H11.2, C18A11.12, C18A11.13, C18A11.4, C18A11.t1, C18A11.t2, C18B12.4, C18B12.9, C18B2.4, C18E9.5, C23H4.6, C24H10.2, C25A11.2, C25D7.18, C25F6.1, C25F6.10, C25F6.11, C25F6.12, C25F6.15, C25F6.23, C25F6.6, C25F6.9,
C25F6.t2, C25F6.t3, C25F6.t4, C25F9.t5, C26B9.1, C26D10.4, C26E6.15, C26G2.7, C26G2.t1, C27C12.1, C27C12.4, C27F2.9, C27H5.9, C28G1.2, C28G1.8, C28G1.9, C28G1.t1, C29E4.12, C29F7.2, C29F7.3, C29F7.9, C29F7.t1, C29F7.t2, C29F7.t3, C30C11.14,
C30E1.9, C30E1.t1, C31E10.5, C31E10.6, C32D5.14, C33A11.2, C33E10.10, C33G3.12, C33G3.6, C33G3.t2, C34C12.2, C34D10.1, C34E11.20, C34E11.9, C34F6.18, C34F6.7, C34F6.9, C34H3.15, C35B8.3, C36B7.6, C36E6.2, C37A2.t1, C39B5.15, C39D10.1, C39D10.14,
C39D10.t1, C40C9.11, C40C9.13, C40C9.6, C40C9.7, C40C9.8, C40C9.t1, C40H5.13, C40H5.t1, C41A3.4, C41C4.11, C41C4.15, C41C4.9, C41G11.18, C41G11.20, C42D8.14, C42D8.t1, C43G2.30, C43G2.t1, C44C10.11, C44H4.11, C46C11.5, C46C2.8, C46F11.4, C46H3.2,
C47D2.4, C48C5.t2, C49F5.11, C49F5.12, C49F5.6, C49F5.9, C49F5.t1, C49F8.13, C49F8.6, C50H11.17, C51F7.3, C51F7.4, C52B11.5, C52B11.6, C52B11.7, C52B9.15, C52B9.16, C52B9.4, C52G5.t1, C53B7.8, C53C11.7, C53C7.5, C53C7.6, C53C7.t1, C53C7.t2,
C53C7.t3, C54D2.14, C54G7.16, C54H2.10, C56E6.11, cah-4, calu-1, cas-1, ccd-5, ccdc-149, ccdc-47, cct-8, cdc-14, cdc-48.1, cdk-11.2, cdk-4, cdk-9, cebp-1, cebp-2, ceh-20, ceh-38, ceh-39, ceh-89, ceh-93, cept-1,
cept-2, cest-16, cest-26, cgef-1, cgh-1, chaf-2, chmp-7, chst-1, chtl-1, chup-1, cisd-3.1, citk-1, cka-2, cki-1, cku-80, clec-53, cnnm-2, cnnm-3, coel-1, cogc-2, cogc-3, col-166, col-185, col-2, col-38,
col-72, cox-5A, cox-5B, cox-6B, cpd-2, cpf-2, csb-1, csq-1, cTel55X.1, ctf-4, cyc-2.1, cye-1, cyn-8, cyp-14A4, cytb-5.1, czw-1, D1005.10, D1005.4, D1009.7, D1009.t1, D1046.11, D1046.6, D1046.t1, D1053.5, D1053.6,
D1073.2, D1073.3, D2021.5, D2021.6, dad-1, daf-19, daf-3, dao-3, dgk-2, dhhc-1, dhhc-14, dhhc-9, dhs-25, dhs-30, dhs-8, dim-1, din-1, DL2.1, DL2.2, dld-1, dlg-1, dlst-1, dnj-11, dnj-14, dnj-28,
dnj-29, dnj-7, dpy-22, dpy-23, drap-1, drr-2, dvc-1, dve-1, dyn-1, E01G6.5, E01H11.t1, E02H9.4, E03E2.t1, ears-2, eat-16, eat-17, eat-6, ecps-1, eef-1A.1, eef-1A.2, eef-1G, eel-1, eelo-2, efl-1, egg-5,
egl-30, eif-3.B, eif-3.E, ekl-4, ekl-5, emb-1, emre-1, enee-1, ent-2, ent-6, eor-2, epg-7, epn-1, erfa-3, ergi-3, F01E11.12, F01G12.15, F01G12.9, F01G12.t1, F02C12.1, F02C12.3, F02D10.11, F02D10.12, F02D10.14, F02D10.15,
F02D10.6, F02D10.t2, F02D10.t3, F02E8.4, F07A11.10, F07A11.15, F08B12.7, F08G12.3, F08G12.5, F09A5.11, F09B12.5, F09B9.7, F09B9.t1, F09B9.t2, F09C8.2, F09E10.10, F09E10.14, F09E5.10, F09E5.8, F09E5.9, F09G2.14, F09G2.2, F10D7.5, F11A1.t1, F11A1.t2,
F11A10.9, F11C1.1, F11C1.14, F12D9.t2, F12F6.11, F12F6.17, F13C5.1, F13C5.2, F13D11.13, F13D11.14, F13D11.7, F13D11.9, F13E6.1, F14B8.t1, F14H12.3, F14H12.9, F15A2.12, F15A2.13, F15A8.11, F15A8.12, F15A8.15, F15A8.17, F15A8.19, F15A8.t1, F15A8.t2,
F15G9.8, F15G9.t1, F15G9.t2, F16A11.9, F16B12.6, F16H9.4, F17A2.t1, F17C11.15, F17E5.2, F17H10.1, F17H10.8, F17H10.t1, F18H3.1, F18H3.4, F18H3.7, F19B6.3, F19C6.11, F19C6.2, F19D8.10, F19G12.10, F19G12.14, F19G12.4, F19G12.8, F19G12.9, F19G12.t1,
F19H6.5, F19H6.t1, F20D1.13, F20D1.15, F20D1.3, F20D12.12, F21G4.1, F22F1.5, F22F1.6, F22F1.7, F22F1.8, F22F1.9, F22F1.t5, F22F1.t6, F22F1.t7, F22F1.t9, F22H10.6, F22H10.9, F22H10.t1, F23A7.4, F23A7.8, F23A7.t1, F23D12.10, F23D12.t1, F23D12.t2,
F25E2.3, F25F6.2, F25F6.3, F25F6.4, F25F6.t1, F25F6.t2, F26E4.14, F26E4.16, F26F12.11, F26F2.7, F26F4.14, F26G1.1, F28B4.6, F28B4.8, F28C10.3, F28F8.12, F28F8.t3, F28H6.4, F28H6.6, F28H6.7, F28H6.8, F28H6.9, F28H6.t1, F28H6.t2, F28H6.t3,
F29C4.12, F29C4.t1, F29F11.13, F29F11.15, F29F11.21, F29F11.7, F30H5.4, F31A3.3, F31A3.5, F31A3.7, F31B12.3, F31B12.6, F31B12.t1, F31B9.3, F32A11.1, F32A6.12, F32A6.t1, F32D8.13, F33C8.6, F33C8.7, F33C8.9, F33G12.t1, F34H10.3, F34H10.7, F34H10.8,
F34H10.t1, F35A5.10, F35A5.8, F35A5.t1, F35F10.10, F35H12.1, F36H1.17, F37F2.2, F37F2.4, F38A5.2, F38E11.10, F38E11.9, F38E9.10, F38E9.8, F38E9.t2, F38G1.t2, F39B2.14, F39C12.1, F39D8.3, F39G3.3, F39H12.1, F39H12.5, F40B5.2, F40E10.14, F40F11.3,
F40F11.5, F40F4.7, F40F9.14, F40F9.15, F41D9.15, F41D9.t1, F41D9.t2, F41D9.t3, F41F3.3, F41F3.8, F41G4.10, F41G4.11, F41H10.3, F42D1.11, F42D1.5, F42D1.7, F42D1.8, F42D1.t1, F42F12.14, F42F12.4, F42F12.t1, F43B10.1, F43B10.4, F43B10.5, F43C9.5,
F43C9.t1, F43E12.1, F43E12.4, F43E12.6, F43E12.t1, F44E5.14, F44E5.4, F44E5.5, F44E7.17, F44E7.4, F45B8.9, F45E1.8, F46F2.12, F46F6.5, F46G11.11, F46G11.14, F46G11.19, F46G11.t1, F46G11.t2, F46H5.2, F46H5.4, F46H5.7, F47B10.10, F47B10.11, F47B10.12,
F47C8.4, F47E1.13, F47E1.t1, F47F6.12, F47F6.13, F47F6.15, F47G3.1, F47G3.3, F47G3.8, F47G6.t1, F48A11.4, F48B9.8, F48E3.11, F48F7.6, F49C12.9, F49E10.15, F49E10.21, F49E2.2, F49E2.8, F49E7.3, F49E7.4, F49E7.t3, F52B10.12, F52B10.17, F52B10.22,
F52B10.9, F52D10.11, F52D10.12, F52D10.7, F52D2.12, F52D2.7, F52E10.7, F52E10.8, F52E10.t5, F52H2.1, F52H2.10, F52H2.13, F52H2.14, F52H2.t1, F52H2.t2, F53B1.2, F53B3.10, F53B3.12, F53B3.5, F53C11.5, F53H4.4, F54B11.5, F54B11.9, F54C9.12, F54C9.14,
F54C9.16, F54C9.17, F54D5.17, F54E4.10, F54E4.11, F54E4.14, F54E4.17, F54E4.3, F54E4.5, F54E4.6, F54E7.10, F54E7.11, F54F7.12, F54F7.13, F54F7.t1, F54F7.t2, F55A11.10, F55A11.11, F55A11.13, F55A4.12, F55F3.8, F55F3.9, F55F3.t1, F55F3.t2, F55G7.1,
F55G7.6, F55G7.t1, F55G7.t2, F56C3.1, F56C3.12, F56C3.7, F56C3.t1, F56F10.2, F56F10.8, F56F3.10, F56F3.11, F57B10.17, F57G12.1, F57G12.15, F57G12.2, F57G12.3, F57G12.5, F57G12.6, F57G12.t2, F58A3.6, F58G1.11, F59C12.10, F59C12.11, F59C12.4, F59C12.7,
F59C12.9, F59C12.t1, F59C12.t2, F59C12.t3, F59C6.15, F59C6.18, F59C6.19, F59D6.1, F59D6.10, F59D6.11, F59F3.10, F59F5.9, fbxa-120, fbxa-141, fbxa-190, fbxa-90, fbxb-58, fbxc-44, fbxl-2, fce-2, fipr-17, fld-1, flr-4, flwr-1, ftt-2,
fubl-3, gas-1, gcc-1, gcy-35, gei-6, gem-1, gfi-3, gid-2, git-1, glit-1, gln-1, glr-6, gly-12, gly-13, gly-7, gmeb-1, gmeb-2, gob-1, got-1.2, got-2.2, grk-1, gsa-1, gst-27, gtsf-1, H01A20.4,
H03A11.10, H03A11.9, H04D03.5, H06A10.3, H06A10.t1, H08J11.11, H08J11.13, H08J11.6, H08J11.t3, H08J11.t4, H08J11.t5, H09I01.2, H09I01.4, H11E01.2, H11E01.3, H13N06.10, H13N06.9, H28G03.2, H35N09.2, H35N09.3, H35N09.t1, H35N09.t2, H40L08.1, H41C03.3, H42K12.3,
hach-1, haf-6, hel-1, hil-3, him-17, his-2, his-24, his-3, his-31, his-32, his-37, his-4, his-59, his-60, his-61, his-62, his-67, his-68, his-71, hlb-1, hmg-1.1, hmg-11, hpk-1, hpr-17, hrg-1,
hsp-1, hsp-110, hsp-16.2, hsp-16.41, hsp-3, hsp-60, hsr-9, hst-2, hst-6, htt-1, hxk-2, hyl-2, icd-2, idh-2, idhb-1, idhg-1, idpp-14, idpp-5, ife-2, ife-4, ifet-1, iff-2, ift-43, ify-1, igcm-3,
ile-2, ima-1, immt-1, ins-39, ints-4, inx-2, ipla-2, ipla-3, ippk-1, isy-1, ivns-1, jkk-1, jmjd-3.3, K01A12.9, K01A12.t2, K01A12.t4, K01A12.t5, K01G5.10, K02A4.11, K02A4.3, K02A4.4, K02A4.9, K02A4.t1, K02A4.t2, K02A6.3,
K02B9.10, K02B9.6, K02B9.9, K02G10.14, K02G10.9, K03C7.8, K04A8.16, K04C1.2, K04G11.8, K05C4.2, K05C4.7, K05C4.8, K05C4.9, K05G3.t1, K06G5.6, K07E3.1, K07E3.2, K07E3.4, K07E8.13, K08B5.2, K08B5.3, K08B5.4, K08B5.5, K08B5.t1, K08B5.t2,
K08F11.6, K08F11.7, K09A11.t1, K09A9.9, K09C4.10, K09C8.11, K09C8.t1, K09E3.7, K09E9.1, K09E9.4, K09E9.5, K09E9.9, K09F5.10, K09G1.1, K10B3.5, K10D2.5, K10H10.11, K11E4.10, K11E4.7, K11E4.9, K11E4.t2, K11E4.t3, K11E4.t5, K11E4.t6, K11G12.6,
K11H12.12, K11H12.13, K11H12.8, K12H4.5, kbp-4, kin-20, kin-29, kle-2, klp-13, klp-18, kola-4, krr-1, larp-1, lem-2, let-4, let-504, let-7, lev-9, lgl-1, lin-14, lin-15B, lin-35, lin-42, lin-54, lin-59,
lin-66, linc-100, linc-118, linc-22, linc-33, linc-34, linc-54, linc-64, linc-7, linc-75, linc-78, linc-82, LLC1.120, lmp-1, lnp-1, lpd-2, lpr-3, lsd-1, lst-2, lsy-13, lsy-2, M01F1.9, M02D8.3, M02E1.1, M02F4.12,
M02F4.t1, M02F4.t2, M03F4.10, M03F4.12, M106.6, M163.1, M163.11, M163.16, M163.17, M163.19, M163.20, M163.t1, M163.t2, M57.3, M57.t1, M60.4, M79.15, madd-3, madf-9, mai-1, malt-1, mans-3, math-33, mbk-1, mboa-3,
mboa-7, mca-3, mcd-1, mcm-10, mct-6, mdf-1, mdl-1, mdt-1.2, mdt-19, mdt-26, mdt-9, mec-6, meg-3, meg-4, meic-1, mel-46, memb-1, met-1, mex-1, mgrn-1, mig-22, mig-38, mir-229, mir-239.1, mir-239.2,
mir-35, mir-354, mir-36, mir-37, mir-38, mir-39, mir-392, mir-40, mir-41, mir-47, mir-51, mir-52, mir-54, mir-55, mir-5549, mir-5595, mir-56, mir-62, mir-64, mir-65, mir-66, mir-73, mir-74, mir-75, mir-800,
mir-8186.2, mir-8196.1, mir-90, miz-1, mlcd-1, mma-1, mob-2, mocs-1, mog-4, mom-1, mrg-1, mrp-2, mrp-5, mrpl-15, mrpl-23, mrpl-39, mrps-34, mtcu-2, mtg-1, mtm-5, mtss-1, myrf-2, nas-10, nas-15, ndab-2,
ndc-80, ndrr-2, ndua-1, ndua-2, nduc-2, nfya-1, nhl-2, nhr-1, nhr-121, nhr-255, nhr-3, nhr-32, nhr-48, nhr-71, nipi-3, nkat-3, nkb-3, nlf-1, nmad-1, nmat-2, noca-2, nol-58, npp-18, npp-3, npp-6,
npp-8, nrde-2, nrde-3, nspc-10, nspc-15, nspc-17, nssp-75, nssp-90, ntl-11, nucb-1, nurf-1, oga-1, otub-1, otub-2, pab-2, paf-2, paqr-1, par-2, pcca-1, pccb-1, pcn-1, pde-6, pdhk-2, pdi-2, pdi-6,
pdtf-1, pfk-1.1, pfn-2, pgp-14, pgp-6, phf-34, pifk-1B, pigx-1, piit-1, pix-1, pkhm-2, plp-2, plrg-1, pola-1, polh-1, ppk-3, pqbp-1.2, pqn-21, pqn-39, pqn-51, prmn-1, prp-19, prx-19, ptrn-1, puf-9,
pvf-1, R01H5.2, R01H5.t1, R02E12.t1, R03G5.6, R03G8.4, R04A9.3, R04A9.t1, R04B3.6, R04D3.14, R04D3.t2, R04D3.t3, R04D3.t4, R04E5.13, R04E5.14, R04E5.17, R04E5.9, R04E5.t2, R04E5.t3, R04E5.t6, R07E3.4, R07E4.3, R07E4.5, R07E5.16, R08B4.3,
R08E3.3, R09A8.6, R09G11.3, R106.6, R106.8, R10D12.13, R11.3, R11.t1, R11.t2, R11.t3, R11B5.11, R11B5.12, R11B5.3, R11B5.6, R11B5.t1, R11B5.t2, R11G1.7, R12E2.18, R144.16, R148.3, R160.11, rab-14, rab-18, rab-5, rab-6.2,
rab-7, rabr-1, rbc-1, rbd-1, rbg-1, rbg-3, rcor-1, rde-10, rfc-4, rga-8, rgs-2, rgs-6, rgs-9, rme-4, rme-6, rncs-1, rnf-121, rnp-6, rpac-19, rpb-11, rpl-11.2, rpl-12, rpl-15, rpl-18A, rpl-22,
rpl-23, rpl-3, rpl-32, rpl-35, rpl-36, rpl-5, rpl-7A, rpn-3, rpn-7, rpr-1, rps-12, rps-14, rps-15A, rps-18, rps-19, rps-20, rps-24, rps-26, rps-28, rps-3A, rpsa-1, rrn-4.7, rrn-4.8, rrsr-1, rsd-3,
rsl-24D1, rte-1, rtfo-1, rtw-5, rund-1, sad-1, saeg-1, sas-5, sav-1, sax-1, scav-1, scc-2, scd-1, sdc-1, sdc-2, sdha-1, sec-15, sec-16A.2, sec-22, sec-3, sec-61.A, sec-61.B, sec-61.G, sel-12, selt-1.1,
sem-5, ser-1, serp-1.1, set-16, set-21, set-25, set-26, set-4, set-6, set-8, shc-3, sid-5, sir-2.2, ska-3, skr-19, slc-17.1, slc-25A21, sls-1.11, sls-1.9, sls-2.1, sls-2.2, sls-2.4, sls-2.8, sma-9, smcl-1,
smg-2, smg-8, sms-2, smu-1, snf-6, snf-7, sng-1, snr-1, snr-2, snrp-3, snrp-40.1, snx-1, snx-13, sor-3, sorf-1, sox-3, spat-3, spc-1, spcs-2, spd-5, spe-39, spe-48, spgt-1, spn-4, srbc-3,
srd-44, srdf-2.1, srdf-2.2, sre-1, sre-23, srpr-1.1, srpr-2.2, srrt-1, srv-21, ssb-1, sssh-1, stau-1, sto-1, suca-1, sucl-1, sup-21, sup-28, sup-35, sup-5, sup-6, sup-7, supr-1, sur-7, swp-1, swsn-3,
syd-2, sym-3, sym-4, szy-20, T01B4.3, T01B4.4, T01B4.5, T01B4.6, T01B4.7, T01B4.8, T01B4.t1, T01B4.t2, T01B4.t3, T01B4.t4, T01B6.8, T01B6.9, T01C1.9, T01C1.t1, T01C8.2, T01C8.9, T02E1.2, T02E1.9, T02E9.16, T03F7.14, T03F7.8,
T03G6.5, T03G6.6, T03G6.t1, T04B8.2, T04C10.7, T04C10.8, T04D3.5, T04D3.t2, T04F8.2, T04G9.4, T04G9.6, T04G9.9, T05A7.6, T06C12.16, T06H11.17, T06H11.18, T06H11.t2, T07D3.12, T07F12.2, T07H6.t1, T07H6.t2, T08A9.16, T08B2.13, T08B2.t1, T09B9.4,
T10B10.11, T10B10.13, T10B10.14, T10B10.4, T10B10.t1, T10B10.t2, T10B9.11, T10B9.12, T10E10.11, T13C5.6, T13G4.4, T13H2.9, T14B1.1, T14F9.13, T14F9.2, T14F9.t1, T14G11.1, T15B12.t1, T18D3.1, T18D3.6, T18D3.9, T18D3.t1, T20F7.1, T21F2.3, T21H8.7,
T21H8.t1, T22B2.9, T22B7.7, T22E6.1, T23C6.4, T23F6.3, T24B8.10, T24B8.12, T24B8.22, T24D8.11, T24D8.14, T24H7.6, T25B6.10, T25B6.t2, T25C12.6, T25C12.7, T25C12.8, T25G12.15, T25G12.3, T26C11.10, T26C11.4, T26C11.9, T26C11.t1, T27A3.12, T27A3.9,
T27A8.2, T27A8.8, T27E9.2, T28B4.14, T28B4.t1, T28B8.1, T28D6.10, T28D6.13, T28D6.15, T28D9.1, T28D9.11, T28D9.13, T28F4.1, taf-11.1, taf-3, tag-123, tag-275, tag-294, tag-340, tag-343, tag-52, tap-1, tasp-1, tatn-1, tba-2,
tba-8, tbc-1, tbc-11, tbc-18, tbg-1, tbx-32, teg-1, tent-5, tim-1, tmbi-4, tmem-107, toca-1, top-2, tos-1, tps-1, trap-2, trap-3, tre-1, tre-4, trpp-9, try-3, tsct-1, tsp-21, tsr-2, ttc-39B,
ttc-4, ttr-37, tts-1, tub-2, twf-2, twk-21, twk-5, uba-5, ubc-3, ubr-4, ucr-2.1, ucr-2.2, ufd-2, uggt-1, ugt-50, unc-108, unc-115, unc-16, unc-62, unc-84, unc-85, unc-96, uncp-18, usp-33, usp-39,
usp-4, utx-1, vang-1, VF23B12L.1, vha-12, vha-15, vig-1, vpat-1, vps-25, vps-39, vps-45, vps-51, vps-52, vwa-8, W01C8.13, W01C8.5, W01C9.6, W01D2.3, W01D2.7, W01D2.9, W01G7.4, W01H2.11, W01H2.2, W01H2.7, W01H2.8,
W02B8.13, W02D3.4, W02F12.11, W02H3.t1, W02H5.17, W02H5.18, W03C9.11, W03C9.5, W03C9.9, W03C9.t1, W03G11.15, W03G11.16, W03G11.17, W03G11.19, W03G11.4, W03G11.t1, W03H9.2, W04G3.11, W04G3.5, W05B2.8, W05H7.1, W05H9.3, W05H9.4, W06B11.6, W06B11.7,
W06B11.8, W06B11.9, W08E3.4, W08G11.6, W09B12.2, W09B6.4, W09G10.t1, WBGene00007069, WBGene00016041, wdr-5.2, wee-1.3, wip-1, wshc-2, xol-1, xtr-2, Y102A11A.9, Y105C5A.1268, Y105C5A.1272, Y105E8A.47, Y105E8A.49, Y116A8C.9, Y15E3A.13, Y15E3A.5, Y15E3A.7, Y15E3A.8,
Y17D7C.1, Y17D7C.3, Y17G7B.25, Y17G9B.5, Y18D10A.3, Y18D10A.4, Y18H1A.16, Y18H1A.9, Y22D7AL.10, Y23H5B.10, Y23H5B.7, Y24D9A.10, Y24D9A.9, Y34B4A.15, Y34B4A.7, Y37A1B.332, Y37A1B.333, Y37A1B.335, Y37A1B.336, Y37A1B.337, Y37E11C.3, Y38F2AR.14, Y38F2AR.16, Y39A1A.28, Y39A1A.29,
Y39A1A.t1, Y39A3CL.7, Y39B6A.43, Y39B6A.70, Y39B6A.t9, Y39E4B.6, Y40A1A.1, Y40A1A.2, Y40A1A.3, Y41D4A.4, Y41D4A.6, Y41D4B.4, Y43F8B.2, Y43F8C.22, Y47D3A.1, Y48A6B.3, Y48A6C.4, Y48B6A.18, Y48B6A.21, Y48B6A.23, Y48G10A.2, Y49A10A.2, Y51F10.12, Y51H4A.939, Y53F4B.11,
Y53F4B.38, Y53F4B.48, Y53F4B.54, Y53F4B.9, Y54G11A.2, Y54G2A.68, Y54G2A.69, Y55F3AR.2, Y57G11C.1141, Y57G11C.1145, Y59A8B.24, Y59E1B.14, Y59E1B.5, Y59E1B.t1, Y59E1B.t2, Y62E10A.20, Y62E10A.3, Y62F5A.12, Y62F5A.14, Y62F5A.15, Y62F5A.16, Y62H9A.13, Y62H9A.7, Y64H9A.1, Y69H2.16,
Y69H2.18, Y71F9AM.7, Y71G12B.30, Y71H10A.3, Y71H10A.4, Y71H2AM.20, Y75B12B.11, Y75B12B.12, Y75B8A.23, Y75D11A.t2, Y76B12C.6, Y7A5A.11, Y7A5A.13, Y7A5A.14, Y7A5A.19, Y7A5A.2, Y7A5A.t1, Y7A5A.t2, Y7A5A.t3, Y81B9A.1, Y82E9BR.27, Y82E9BR.3, Y95B8A.6, Y95D11A.4, ZC13.1,
ZC13.11, ZC443.3, ZC443.8, ZC449.10, ZC449.t1, ZC506.1, ZC8.6, zfp-3, zip-2, zip-4, zip-6, zipt-11, zipt-7.2, ZK1010.6, ZK1073.2, ZK1193.6, ZK1193.7, ZK1193.8, ZK1193.9, ZK1321.4, ZK154.4, ZK154.5, ZK20.8, ZK20.9, ZK265.10,
ZK287.11, ZK287.12, ZK287.7, ZK377.13, ZK380.4, ZK380.5, ZK380.t2, ZK402.1, ZK402.2, ZK402.3, ZK402.5, ZK402.6, ZK470.2, ZK484.10, ZK484.9, ZK546.18, ZK563.8, ZK563.t1, ZK643.9, ZK678.10, ZK678.11, ZK678.t1, ZK678.t2, ZK678.t3, ZK678.t5,
ZK783.8, ZK783.t1, ZK816.3, ZK816.8, ZK816.9, ZK899.1, ZK899.10, ZK899.9, ZK899.t1, ZK994.7, ZK994.t2, znf-474, ztf-13, ztf-14, ztf-9
